# Aneurysm

Organism: Homo sapiens
Source: Harmonizome dataset DisGeNET Gene-Phenotype Associations
Set type: phenotype
Association: gene-phenotype associations curated from genetic association studies
Measurement: genetic association by data aggregation from genome-wide association and other genetic association studies

Abnormal outpouching or sac-like dilatation in the wall of an atery, vein or the heart. (Human Phenotype Ontology, HP_0002617)

Genes (45):
ACTA2, AGTR2, ANGPT2, COL1A1, COL3A1, COL5A1, COL5A2, EFEMP2, EGF, ELN, FBLN5, FBN1, FBN2, FMR1, FOXE3, GCG, HLA-B, IL12B, LMNA, LOX, MAS1, MAT2A, MED12, MFAP4, MFAP5,
MLX, MMP2, MMP9, MYH11, MYLK, NKX2-5, NOTCH1, PRKG1, ROBO4, SMAD3, SMAD4, SMAD6, SPP1, TGFB2, TGFB3, TGFBI, TGFBR1, TGFBR2, VPS51, ZMPSTE24

Link: https://www.disgenet.org/browser/0/1/0/C0740385
